Set: pattern protein expression variant WBPhenotype:0001408
Species: Caenorhabditis elegans
Database: WormEnrichr library Phenotypes WormBase 2018
Set type: genes associated with a phenotype

Genes (32):
- ama-1 (DNA-directed RNA polymerase II subunit RPB1)
- apr-1 (Adenomatous polyposis coli protein;Adenomatous polyposis coli protein-related protein 1)
- bli-3 (Dual oxidase 1)
- chc-1 (putative clathrin heavy chain 1)
- copb-1 (Coatomer subunit beta)
- copb-2 (putative coatomer subunit beta')
- copz-1 (putative coatomer subunit zeta)
- deps-1 (P-granule-associated protein deps-1)
- dpy-7 (Cuticle collagen dpy-7)
- duox-2 (NAD(P)H oxidase (H2O2-forming))
- glp-1 (glp-1/Notch intracellular domain)
- ima-3 (Importin subunit alpha-3)
- ina-1 (Integrin alpha ina-1)
- let-413 (PDZ domain-containing protein;Protein Scribble homolog let-413)
- lit-1 (Serine/threonine kinase NLK)
- mig-5 (Segment polarity protein dishevelled homolog mig-5)
- pat-3 (Integrin beta pat-3)
- rab-7 (Ras-related protein Rab-7a)
- ran-1 (GTP-binding nuclear protein ran-1)
- ran-3 (Regulator of chromosome condensation)
- ran-5 (RanBD1 domain-containing protein)
- sec-23 (Protein transport protein SEC23)
- sec-24.1 (Protein transport protein Sec24C)
- snap-29 (Soluble NSF attachment protein 29)
- spd-5 (Spindle-defective protein 5)
- tim-1 (Protein timeless homolog)
- tln-1 (FERM domain-containing protein;I/LWEQ domain-containing protein;Talin central domain-containing protein)
- tpst-1 (Protein-tyrosine sulfotransferase A)
- xpo-1 (Exportin-1 C-terminal domain-containing protein;Importin N-terminal domain-containing protein)
- ZK742.3 (NADH:flavin oxidoreductase/NADH oxidase N-terminal domain-containing protein)
- ZK742.4 (NADH:flavin oxidoreductase/NADH oxidase N-terminal domain-containing protein)
- ZK742.6 (uncharacterized protein)
